Phenotype: increased lens epithelium apoptosis
Species: Mus musculus
Database: Mouse Genome Informatics, Mammalian Phenotype annotations of single-gene genotypes
Description: increase in the number of lens epithelial cells undergoing programmed cell death
Identifier: MP:0008794
Parent terms: is a increased apoptosis; is a abnormal lens epithelium apoptosis

Genes whose perturbation gives this phenotype (4):
- Atf4 (activating transcription factor 4): Atf4<tm1Aki>/Atf4<tm1Aki> PMID:10096021
- Cryaa (crystallin, alpha A): Cryaa<tm1Wawr>/Cryaa<tm1Wawr> PMID:9023351; Cryaa<tm1Wawr>/Cryaa<tm1Wawr> PMID:12584250; Cryaa<tm1.1Ady>/Cryaa<tm1.1Ady> PMID:18056999
- Pank4 (pantothenate kinase 4): Pank4<em1Nju>/Pank4<em1Nju> PMID:30585370
- Cdkn1c (cyclin dependent kinase inhibitor 1C): Cdkn1c<tm1Sje>/Cdkn1c<tm1Sje> PMID:9144284
